Set: urinary tract papillary transitional cell benign neoplasm
Species: Homo sapiens
Database: Harmonizome dataset DISEASES Text-mining Gene-Disease Association Evidence Scores
Set type: disease
Association: gene-disease associations from automated text-mining of biomedical literature
Measurement: association by text-mining

Genes (47):
FGFR3 KRT20 TP53 PTGES2 SIGLEC10 LMAN1 OR2AG1 FGF3 ACOT13 UPK3A ZNF77 MIB1 DAXX MRPS7 CASP2 S100P XIAP MSH6 RICTOR IFNA21 IFNA17 PTGES APAF1 PXN KRT7
PAX8 MSH2 SDHB BIRC5 MLH1 CDKN1B TAP1 GATA3 FLNA PCNA CCND1 RAC3 SLC2A1 RAC1 MMP9 H3-7 ZNF135 H3-3A H3-3B IFNA2 CASP9 MUC1
